TRPC7-AS2
Homo sapiens, Enrichr library lncHUB lncRNA Co-Expression

Set type: genes whose expression correlates most with the named gene across public RNA-seq samples
Resource: https://amp.pharm.mssm.edu/lnchub/

Genes (100):
- ABHD14A-ACY1 (ABHD14A-ACY1 readthrough)
- ACOT11 (acyl-CoA thioesterase 11)
- ACY1 (aminoacylase 1)
- AGMAT (agmatinase (putative))
- AGXT2 (alanine--glyoxylate aminotransferase 2)
- AK4 (adenylate kinase 4)
- ALDH4A1 (aldehyde dehydrogenase 4 family member A1)
- ALDH6A1 (aldehyde dehydrogenase 6 family member A1)
- ARHGAP24 (Rho GTPase activating protein 24)
- AXDND1 (axonemal dynein light chain domain containing 1)
- BBOX1 (gamma-butyrobetaine hydroxylase 1)
- BHMT (betaine--homocysteine S-methyltransferase)
- BHMT2 (betaine--homocysteine S-methyltransferase 2)
- BKGD (beta-keto-L-gulonate decarboxylase)
- CALB1 (calbindin 1)
- CCKBR (cholecystokinin B receptor)
- CER1 (cerberus 1, DAN family BMP antagonist)
- CHRFAM7A (CHRNA7 (exons 5-10) and FAM7A (exons A-E) fusion)
- CHRNA7 (cholinergic receptor nicotinic alpha 7 subunit)
- CHRNB4 (cholinergic receptor nicotinic beta 4 subunit)
- CLCN5 (Cl-/H+ antiporter 5)
- CLSTN3 (calsyntenin 3)
- CRYL1 (crystallin lambda 1)
- CTXN3 (cortexin 3)
- CUBN (cubilin)
- DDC (dopa decarboxylase)
- DNAJB8 (DnaJ heat shock protein family (Hsp40) member B8)
- DRD5 (dopamine receptor D5)
- EOMES (eomesodermin)
- ERICH4 (glutamate rich 4)
- FAM151A (family with sequence similarity 151 member A)
- FCAMR (Fc alpha and mu receptor)
- FMO1 (flavin containing dimethylaniline monoxygenase 1)
- FSHR (follicle stimulating hormone receptor)
- FZD5 (frizzled class receptor 5)
- GATM (glycine amidinotransferase)
- GDF10 (growth differentiation factor 10)
- GLYAT (glycine-N-acyltransferase)
- GPX3 (glutathione peroxidase 3)
- HOGA1 (4-hydroxy-2-oxoglutarate aldolase 1)
- KCNK12 (potassium two pore domain channel subfamily K member 12)
- KL (klotho)
- LRRC19 (leucine rich repeat containing 19)
- MIOX (myo-inositol oxygenase)
- MSRA (methionine sulfoxide reductase A)
- NAT8 (N-acetyltransferase 8 (putative))
- NOX4 (NADPH oxidase 4)
- NPHS1 (NPHS1 adhesion molecule, nephrin)
- NPHS2 (NPHS2 stomatin family member, podocin)
- OGDHL (oxoglutarate dehydrogenase L)
- OTX2 (orthodenticle homeobox 2)
- PAQR5 (progestin and adipoQ receptor family member 5)
- PBLD (phenazine biosynthesis like protein domain containing)
- PCK1 (phosphoenolpyruvate carboxykinase 1)
- PDZK1 (PDZ domain containing 1)
- PDZK1IP1 (PDZK1 interacting protein 1)
- PENK (proenkephalin)
- PEPD (peptidase D)
- PLCXD3 (phosphatidylinositol specific phospholipase C X domain containing 3)
- PLSCR2 (phospholipid scramblase 2)
- PREPL (prolyl endopeptidase like)
- PTH1R (parathyroid hormone 1 receptor)
- RAB11FIP3 (RAB11 family interacting protein 3)
- RAB11FIP5 (RAB11 family interacting protein 5)
- RBP5 (retinol binding protein 5)
- RNF212B (ring finger protein 212B)
- SLC12A3 (solute carrier family 12 member 3)
- SLC13A1 (solute carrier family 13 member 1)
- SLC13A3 (solute carrier family 13 member 3)
- SLC16A4 (solute carrier family 16 member 4)
- SLC16A9 (solute carrier family 16 member 9)
- SLC17A1 (solute carrier family 17 member 1)
- SLC22A12 (solute carrier family 22 member 12)
- SLC22A13 (solute carrier family 22 member 13)
- SLC22A6 (solute carrier family 22 member 6)
- SLC22A8 (solute carrier family 22 member 8)
- SLC2A3 (solute carrier family 2 member 3)
- SLC34A1 (solute carrier family 34 member 1)
- SLC34A3 (solute carrier family 34 member 3)
- SLC36A2 (solute carrier family 36 member 2)
- SLC3A1 (solute carrier family 3 member 1)
- SLC5A12 (solute carrier family 5 member 12)
- SLC6A19 (solute carrier family 6 member 19)
- SLC7A13 (solute carrier family 7 member 13)
- SLC7A14 (solute carrier family 7 member 14)
- SLC7A7 (solute carrier family 7 member 7)
- SLC7A9 (solute carrier family 7 member 9)
- SMIM24 (small integral membrane protein 24)
- SMIM32 (small integral membrane protein 32)
- SMTNL2 (smoothelin like 2)
- SUCLG1 (succinate-CoA ligase GDP/ADP-forming subunit alpha)
- TAFA3 (TAFA chemokine like family member 3)
- TINAG (tubulointerstitial nephritis antigen)
- TLN2 (talin 2)
- TMEM174 (transmembrane protein 174)
- TMEM207 (transmembrane protein 207)
- TRPC7 (transient receptor potential cation channel subfamily C member 7)
- UGT2B7 (UDP glucuronosyltransferase family 2 member B7)
- USP2 (ubiquitin specific peptidase 2)
- XPNPEP2 (X-prolyl aminopeptidase 2)
